microRNA set: Highly expressed in Neural stem cell
Species: Homo sapiens
Database: miEAA, Cellular miRNAome Highly expressed mature

microRNAs (10):
hsa-miR-191-5p, hsa-miR-151a-3p, hsa-let-7f-5p, hsa-miR-92a-3p, hsa-miR-30d-5p, hsa-miR-26a-5p, hsa-miR-181a-5p, hsa-let-7a-5p, hsa-miR-9-5p, hsa-miR-92b-3p
